GO term: glycosylceramide flippase activity
Species: Bos taurus
Database: Gene Ontology annotations
Description: Catalysis of the movement of glycosylceramide from the exoplasmic to the cytosolic leaflet of a membrane, using energy from the hydrolysis of ATP. Glycosylceramides are ceramides containing a functional group derived from a sugar.
Identifier: GO:0140351
Synonyms: glycoceramide flippase activity; glycosylceramide flippase activity (exoplasmic to cytosolic leaflet)
Parent terms: is a sphingolipid intramembrane carrier activity; is a flippase activity
Aspect: molecular function
Evidence codes: IEA electronic annotation

Genes annotated directly (3):
- ATP10A (ATPase phospholipid transporting 10A (putative)): enables, IEA
- ATP10B (ATPase phospholipid transporting 10B (putative)): enables, IEA
- ATP10D (ATPase phospholipid transporting 10D (putative)): enables, IEA
